Organism: Homo sapiens
Source: Human Protein Atlas

Genes (457):
SEH1L TSSC4 FRG1 UQCC4 ATXN7L3 HDGF RBM15B EIF4G1 RPL7L1 YTHDF1 EID2 UTP18 HCCS BECN1 ZNF317 PHF5A YARS1 NSRP1 EIF3A GRWD1 LLPH HNRNPK ADAT2 PHAX PPP2CA
ZNF579 SARS1 CAD LIF DNAJC21 FTSJ3 NR2C2AP DDX23 TARDBP ATXN7L3B TAF9 PRRC2B INTS5 SET HNRNPM HNRNPA3 IMP4 TRMT61A SDAD1 ATAD3A PTPN23 NOL10 IRF2BP1 DENR ZNF576
DKC1 USP22 POP1 UBE2M CCT7 EXOSC6 NOL8 RECQL SF3B4 CAND1 TIMM23 ZNF841 FAM20B CNNM3 SRFBP1 SRSF11 IARS2 RAN OLA1 FAM89B NXT2 SRRT PRKAR1A EFTUD2 GPATCH4
KDM1A SCAF4 GTF2H3 GTPBP4 TLE5 DNAJC2 POLR1C ATN1 LTBR MTF2 MRFAP1L1 HTT NIFK EIF3J RRP8 CSTF2T UBTF DUSP3 RBM19 PPID ZNF830 BRIX1 RPAP3 INHBA ILF3
IFRD2 KLHL9 FZD10 NOAZFP RRS1 SF3B2 PTPN11 EARS2 SMAD5 ZNF805 PUS1 DIMT1 NIP7 EDNRB DNTTIP2 ZNF639 MED4 CALM2 COA7 E2F6 TFB2M DHRS4 NOL7 MED19 SRRM2
UTP25 ZNF764 DHX15 IL24 BOLA2-SMG1P6 UBE2G2 RP9 GPATCH11 DNAJC8 PRPF4 TTC4 CHML ZNF605 UBA1 PCNX3 SMARCA5 PNN EIF5B NONO EXOC8 HNRNPAB PUS7 UTP15 GTF2E2 GAR1
GLRX3 CAPRIN1 PNPT1 THAP12 FASTKD2 ELOA VEZF1 BDKRB1 MPHOSPH10 MRPL3 NOC3L RIOK2 PGAM5 RRP9 CCT5 PFDN2 UTP11 CDK4 SNRNP70 C1orf52 PDE12 NF2 EXOSC10 B3GALT6 HNRNPD
PPAT SRRD RBM28 RRP36 DHX37 GATD1 GNL2 RIOK1 MRTO4 ATAD3B ESF1 RBMXL1 IPO9 CCDC137 DCUN1D5 MED1 LRRC75A NDUFS2 NUCLEOLIN SNRNP200 SAFB NUDT19 B4GALT2 PRP4K TMEM158
GART LOC122539214 RANBP6 DDX21 NOP14 EIF2S1 CTU1 HNRNPUL2 UBIAD1 PNO1 DDX54 NAA15 MSANTD3-TMEFF1 BMS1 AGGF1 SF3A3 NOL11 CTBP1 KHSRP ILF2 ABCF1 MDN1 CEBPZ CCT8 SMNDC1
SERINC1 NANP NAT10 DYNC1LI2 SMARCD1 MRPL17 EIF5A NOP16 BBS10 EWSR1 CRTC2 SART3 U2SURP FJX1 RAB14 DDX19A DDX42 POLR3D ZNF506 RPF2 POLR2H FGF2 ZNF655 GTPBP6 ZNF629
PAICS NCBP2 DDX55 NOC2L RNPS1 NOM1 NXT1 ZBTB6 ABCE1 CDC50A GTF3C4 CSNK2A1 MED10 DDX1 CTU2 YRDC DCAF13 SDE2 RBFA WAPL DVL1 CPSF2 CCDC47 GUF1 RASD2
API5 ALYREF ZNF358 PAK1IP1 MRPS30 RIMOC1 TMEM14C PPP5C PRMT1 UBE2Q1 TMEM11 POLR1A BCCIP CNOT1 NOL6 APEX1 NRAS ENTR1 DDX56 FBXO45 SERBP1 NOP56 UBP1 WDR3 IARS1
CUL4A TASOR2 LIN7C UTP6 PRPF40A SOCS4 RPF1 METTL1 ZFR DYNC1I2 SNRNP27 SMARCE1 IMP3 ZCCHC3 DAZAP1 CENPB DHX33 HNRNPH3 CCAR1 CCT6A MAK16 KMT5A UTP14A TSLIG2 OPA1
PIGBOS1 WDR82 ANKRD17 WBP11 THOC2 URB2 TCERG1 TSR1 CBX3 SNRNP40 EIF3I AIMP2 WIZ ZNF564 AEN ZNF22 RBM25 GPN2 DUS1L WDR43 TWNK USP7 TSLP PDCD11 BOP1
CWC25 EXOSC2 ZBTB7A HPS6 ZNF202 TYW3 KICS2 WDR75 CPSF6 RRP15 METTL8 KRI1 SNU13 PUS3 NDUFAF2 ZC3H15 ZNF121 TXLNA DPH2 NUFIP1 WRNIP1 ELAVL1 ZBTB33 TIA1 ACIN1
COPS2 YJU2B ZFP91 NLE1 SNRPB RBM27 G3BP1 PSMD12 DDX10 CRNKL1 NSUN2 ZSCAN26 CHRAC1 SLU7 LTV1 TMA16 PLRG1 FUBP3 GRPEL1 IL11 YY1 CCT3 LRPPRC RRP1 TARS1
NKAPD1 SUGT1 RPL22L1 GTPBP8 NGDN CBLL1 CWC22 DHX38 BYSL RBM12 MMP1 UTP3 MRPL30 UBE2Z IPO7 NOLC1 SMARCA4 AAR2 NDUFAF4 RPUSD2 CFAP97 SF3B1 ATP7A SSB TRMT10C
MAGOH ZNF593 SETD1A EIF3B LRFN3 PTCD3 NUP43 LARS1 SNRPA1 GATC HNRNPF UTP4 CCDC43 FARSB PRRC2C PUM1 ZNF12 PDCD2 HEATR1 RRP7A ZNF24 KMT2B TMEM250 BPNT2 RPP40
SNW1 NOL9 PRPF6 SUPT16H EIF3L PA2G4 DDX46

Gene class: Single cell expression cluster 17: Non-specific - RNA processing
